microRNA set: survivin complex (GO:1990713)
Species: Mus musculus
Database: miEAA, GO Annotations indirect mature

microRNAs (17):
mmu-miR-709 mmu-miR-1195 mmu-miR-24-3p mmu-miR-5135 mmu-miR-363-5p mmu-miR-3106-5p mmu-miR-292a-5p mmu-miR-298-5p mmu-miR-5119 mmu-miR-1199-5p mmu-miR-3089-5p mmu-miR-1896 mmu-miR-138-5p mmu-miR-706 mmu-miR-3082-5p mmu-miR-546 mmu-miR-290a-5p
